DHX15 (Homo sapiens): relations recorded in curated interaction databases

DHX15 interacts with AAR2 (BioGRID) [PMID 28515276]; ACIN1 (BioGRID) [PMID 22939629]; ACLY (BioGRID) [PMID 35831314]; ACO2 (BioGRID) [PMID 27684187]; ACTC1 (BioGRID) [PMID 30890647]; ADAR (BioGRID) [PMID 32433965]; ADRM1 (BioGRID) [PMID 35831314]; AGGF1 (IntAct/BioGRID) [PMID 32296183]; AGO1 (IntAct) [PMID 17932509]; AGO2 (IntAct) [PMID 17932509]; AGR2 (BioGRID) [PMID 30575818]; AHCY (IntAct/BioGRID) [PMID 22863883, 28877994, 35831314]; AIMP1 (BioGRID) [PMID 35831314]; AIMP2 (BioGRID) [PMID 35546148]; ALKBH3 (BioGRID) [PMID 25944111]; ANLN (BioGRID) [PMID 31586073]; ANXA1 (IntAct) [PMID 23754495]; APBB1 (BioGRID) [PMID 16055720]; API5 (BioGRID) [PMID 27684187]; AQR (IntAct) [PMID 24304693]; AR (BioGRID) [PMID 32814769, 35785414]; ARHGAP24 (BioGRID) [PMID 36168627]; ARIH2 (BioGRID) [PMID 31253590]; ARRB2 (IntAct/BioGRID) [PMID 17620599]; ATF1 (BioGRID) [PMID 25192599, 29884807, 35271311, 35831314].
DHX15 interacts with ATG5 (BioGRID) [PMID 33024031]; ATP1A1 (BioGRID) [PMID 35681168]; ATXN2 (BioGRID) [PMID 26344197]; AURKB (BioGRID) [PMID 31586073]; BAG1 (BioGRID) [PMID 34428256]; BAG5 (BioGRID) [PMID 32850835]; BAP1 (BioGRID) [PMID 35446349]; BBX (IntAct) [PMID 29021621]; BIRC3 (BioGRID) [PMID 30948266]; BRCA1 (BioGRID) [PMID 26831064]; BRD4 (BioGRID) [PMID 31239290, 32416067]; BRD7 (BioGRID) [PMID 30940648]; BTF3 (BioGRID) [PMID 33644029]; BTRC (BioGRID) [PMID 36199071]; C11orf58 (IntAct) [PMID 24304693]; CAMSAP3 (IntAct/BioGRID) [PMID 32296183]; CAND1 (IntAct/BioGRID) [PMID 21145461]; CAPZA1 (BioGRID) [PMID 35831314]; CAPZB (BioGRID) [PMID 35831314]; CARM1 (BioGRID) [PMID 35831314]; CASP8 (IntAct) [PMID 34591642]; CCNF (BioGRID) [PMID 33729478, 36114006]; CCT5 (BioGRID) [PMID 35831314]; CCT6A (BioGRID) [PMID 35831314]; CD2BP2 (BioGRID) [PMID 28561026].
DHX15 interacts with CD81 (BioGRID) [PMID 23463506]; CDC5L (BioGRID) [PMID 22939629]; CDCA5 (BioGRID) [PMID 31010829]; CDK2 (BioGRID) [PMID 21319273]; CDK7 (BioGRID) [PMID 36042349]; CEP135 (IntAct) [PMID 35709258]; CEP250 (BioGRID) [PMID 23443559]; CEP57 (BioGRID) [PMID 23443559]; CEP63 (IntAct) [PMID 35709258]; CFTR (IntAct) [PMID 36012204]; CHD3 (BioGRID) [PMID 28977666]; CHD4 (BioGRID) [PMID 28977666]; CHERP (IntAct/BioGRID/HPRD) [PMID 12234937, 24304693, 29021621, 35831314]; CHMP4B (BioGRID) [PMID 31586073]; CHMP4C (BioGRID) [PMID 31586073]; CIC (BioGRID) [PMID 29844126]; CIT (BioGRID) [PMID 31586073]; CMTR1 (IntAct/BioGRID) [PMID 24304693, 29021621, 30320910]; COMMD1 (BioGRID) [PMID 35271311]; COMMD4 (BioGRID) [PMID 35271311]; COPS5 (IntAct/BioGRID) [PMID 21145461]; CRY2 (BioGRID) [PMID 25756610]; CSDE1 (BioGRID) [PMID 35831314]; CSNK2A1 (BioGRID) [PMID 30855574]; CTTN (IntAct) [PMID 28877994].
DHX15 interacts with CUL1 (IntAct/BioGRID) [PMID 21145461]; CUL2 (IntAct/BioGRID) [PMID 21145461, 35831314]; CUL3 (IntAct/BioGRID) [PMID 21145461, 26949739, 35563538]; CUL4A (IntAct/BioGRID) [PMID 21145461]; CUL4B (IntAct/BioGRID) [PMID 21145461]; CUL5 (IntAct/BioGRID) [PMID 21145461]; CUL7 (BioGRID) [PMID 24711643]; CXCR6 (BioGRID) [PMID 26344197]; CYLD (BioGRID) [PMID 27591049]; DCPS (BioGRID) [PMID 29478914]; DDRGK1 (BioGRID) [PMID 32807901]; DDX1 (BioGRID) [PMID 35831314]; DDX17 (BioGRID) [PMID 26344197, 35831314]; DDX18 (BioGRID) [PMID 26344197]; DDX39B (BioGRID) [PMID 27684187]; DDX3X (BioGRID) [PMID 35831314]; DDX41 (IntAct) [PMID 25920683]; DDX42 (IntAct/BioGRID) [PMID 22365833, 29021621]; DDX43 (BioGRID) [PMID 26344197]; DDX46 (BioGRID) [PMID 35831314]; DDX5 (BioGRID) [PMID 22939629, 26344197, 35831314]; DEK (BioGRID) [PMID 22939629]; DHX36 (BioGRID) [PMID 35831314]; DHX37 (BioGRID) [PMID 26344197]; DICER1 (IntAct) [PMID 21858095].
DHX15 interacts with DKC1 (BioGRID) [PMID 26344197]; DNAJC8 (BioGRID/HPRD) [PMID 12234937, 35831314]; DNAJC9 (BioGRID) [PMID 26344197]; DOCK4 (IntAct) [PMID 29021621]; DOT1L (BioGRID) [PMID 35850772]; DYNC1H1 (BioGRID) [PMID 35831314]; DYSF (IntAct/BioGRID) [PMID 23414517]; EBNA1BP2 (BioGRID) [PMID 22939629, 26344197]; ECSIT (BioGRID) [PMID 22939629]; ECT2 (BioGRID) [PMID 31586073]; EED (BioGRID) [PMID 24457600]; EFTUD2 (BioGRID) [PMID 28515276]; EIF2D (BioGRID) [PMID 22939629]; EIF3I (IntAct) [PMID 29021621]; EIF4A3 (IntAct/BioGRID) [PMID 23084401]; ELOB (BioGRID) [PMID 35831314]; ELOC (BioGRID) [PMID 35831314]; EMC4 (BioGRID) [PMID 27342126]; ENO1 (BioGRID) [PMID 22658674]; EP300 (BioGRID) [PMID 30110629, 33742100]; EPB41L3 (IntAct/BioGRID) [PMID 24366813]; EPRS1 (BioGRID) [PMID 35831314]; ERCC3 (DIP) [PMID 18562274]; ESR1 (IntAct/BioGRID) [PMID 21182205, 33731348]; EWSR1 (BioGRID) [PMID 35831314].
DHX15 interacts with EZH2 (BioGRID) [PMID 36517590]; FANCD2 (BioGRID) [PMID 31180492]; FASN (BioGRID) [PMID 35831314]; FBL (BioGRID) [PMID 22939629, 26344197]; FBP1 (BioGRID) [PMID 32041737]; FBXO6 (BioGRID) [PMID 22268729]; FGF11 (BioGRID) [PMID 28027390]; FGFR3 (IntAct) [PMID 34591642]; FH (BioGRID) [PMID 22863883]; FLNB (BioGRID) [PMID 35831314]; FN1 (IntAct/BioGRID) [PMID 19738201]; FOXC1 (BioGRID) [PMID 34551306]; FUS (BioGRID) [PMID 25192599, 29884807, 35271311, 35831314]; FUT8 (BioGRID) [PMID 22939629]; FXR1 (IntAct/BioGRID) [PMID 32296183]; FZR1 (BioGRID) [PMID 33306668]; GABARAP (IntAct) [PMID 20562859]; GABARAPL1 (IntAct) [PMID 20562859]; GABARAPL2 (IntAct) [PMID 20562859]; GARS1 (BioGRID) [PMID 35831314]; GATA4 (BioGRID) [PMID 35182466]; GCFC2 (IntAct/BioGRID) [PMID 24304693, 29021621, 35831314]; GEMIN5 (BioGRID) [PMID 35831314]; GGA1 (BioGRID) [PMID 26344197]; GLDC (BioGRID) [PMID 34244482].
DHX15 interacts with GLI1 (BioGRID) [PMID 31462707]; GPANK1 (IntAct/BioGRID) [PMID 32296183]; GPATCH3 (BioGRID) [PMID 33961781]; GRB7 (BioGRID) [PMID 34718347]; GRK5 (BioGRID) [PMID 22952844]; GRWD1 (BioGRID) [PMID 29991511]; GSK3A (BioGRID) [PMID 27684187]; GSTM3 (BioGRID) [PMID 35831314]; GTF2B (DIP) [PMID 18562274]; GTF2F2 (DIP) [PMID 18562274]; GTF2H1 (DIP) [PMID 18562274]; GTF3C1 (BioGRID) [PMID 22939629]; H2BC21 (IntAct/BioGRID) [PMID 30021884]; H4C1 (BioGRID) [PMID 30804502]; H4C11 (BioGRID) [PMID 30804502]; H4C12 (BioGRID) [PMID 30804502]; H4C13 (BioGRID) [PMID 30804502]; H4C14 (BioGRID) [PMID 30804502]; H4C15 (BioGRID) [PMID 30804502]; H4C16 (BioGRID) [PMID 30804502]; H4C2 (BioGRID) [PMID 30804502]; H4C3 (BioGRID) [PMID 30804502]; H4C4 (BioGRID) [PMID 30804502]; H4C5 (BioGRID) [PMID 30804502]; H4C6 (BioGRID) [PMID 30804502].
DHX15 interacts with H4C8 (BioGRID) [PMID 30804502]; H4C9 (BioGRID) [PMID 30804502]; HBS1L (HPRD) [PMID 12234937]; HDAC2 (BioGRID) [PMID 30737378]; HDAC5 (BioGRID) [PMID 21081666]; HDAC6 (BioGRID) [PMID 35676659]; HDGF (IntAct/BioGRID) [PMID 21907836]; HDLBP (BioGRID) [PMID 36244648]; HERC2 (BioGRID) [PMID 29511261]; HEXIM1 (BioGRID) [PMID 29845934]; HMG20B (BioGRID) [PMID 35831314]; HNRNPA1 (BioGRID) [PMID 22446626, 25324306]; HNRNPA3 (BioGRID) [PMID 35831314]; HNRNPDL (BioGRID) [PMID 35831314]; HNRNPF (BioGRID) [PMID 22939629, 35831314]; HNRNPH1 (BioGRID) [PMID 35831314]; HNRNPK (BioGRID) [PMID 22939629]; HNRNPL (BioGRID) [PMID 26344197]; HNRNPM (BioGRID) [PMID 35831314]; HNRNPR (BioGRID) [PMID 26344197]; HNRNPU (BioGRID) [PMID 35831314]; HNRNPUL1 (BioGRID) [PMID 35831314]; HSF1 (BioGRID) [PMID 36339263]; HSPA1A (BioGRID) [PMID 32687490, 35831314]; HSPA1B (BioGRID) [PMID 32687490, 35831314].
DHX15 interacts with HSPA2 (BioGRID) [PMID 35831314]; HSPA5 (BioGRID) [PMID 35831314, 36042349]; HSPA6 (BioGRID) [PMID 35831314]; HSPA7 (BioGRID) [PMID 32687490, 35831314]; HSPA8 (BioGRID) [PMID 27684187, 32687490, 35831314]; HSPA9 (BioGRID) [PMID 35831314]; HSPB1 (BioGRID) [PMID 35831314]; HSPD1 (BioGRID/HPRD) [PMID 12234937, 35831314]; HSPH1 (BioGRID) [PMID 35831314]; IARS1 (BioGRID) [PMID 35831314]; IFI16 (BioGRID) [PMID 31665637]; IFITM3 (HPRD) [PMID 12234937]; IGSF8 (BioGRID) [PMID 23463506]; ILF2 (BioGRID) [PMID 35831314]; ILF3 (BioGRID) [PMID 35831314]; ILK (BioGRID) [PMID 26344197]; IMPDH2 (BioGRID) [PMID 35831314]; INO80B (BioGRID) [PMID 28561026]; INTS1 (DIP) [PMID 18562274]; INTS10 (DIP) [PMID 18562274]; INTS12 (DIP) [PMID 18562274]; INTS2 (DIP) [PMID 18562274]; INTS6 (DIP) [PMID 18562274]; IPO5 (BioGRID) [PMID 35831314]; IQGAP1 (BioGRID) [PMID 27684187].
DHX15 interacts with ISG15 (BioGRID) [PMID 33024031]; ITGA4 (BioGRID) [PMID 22623428]; IWS1 (BioGRID) [PMID 22939629]; JUN (IntAct) [PMID 25609649]; KARS1 (BioGRID) [PMID 35831314]; KBTBD4 (BioGRID) [PMID 33417871]; KDF1 (BioGRID) [PMID 32239614]; KHDRBS1 (BioGRID) [PMID 26344197]; KIAA1143 (BioGRID) [PMID 26344197]; KIF14 (BioGRID) [PMID 31586073]; KIF20A (BioGRID) [PMID 31586073]; KIF23 (BioGRID) [PMID 31586073]; KIF5B (BioGRID) [PMID 35831314]; KIFAP3 (IntAct/BioGRID) [PMID 26496610]; KNOP1 (IntAct/BioGRID) [PMID 28514442, 33961781]; KRT18 (BioGRID) [PMID 35831314]; KRT75 (IntAct/BioGRID) [PMID 32296183]; LAMC1 (BioGRID) [PMID 35831314]; LARP1 (BioGRID) [PMID 35831314]; LARP7 (BioGRID) [PMID 26725010, 29845934]; LARS1 (BioGRID) [PMID 35831314]; LBR (BioGRID) [PMID 22939629]; LIN28A (IntAct) [PMID 34816099]; LMNA (BioGRID) [PMID 25948554]; LOXL2 (IntAct/BioGRID) [PMID 29021621, 31409639].
DHX15 interacts with LOXL4 (IntAct) [PMID 29021621]; LRRK2 (IntAct) [PMID 31046837]; LSS (BioGRID) [PMID 35271311]; MAGOH (IntAct/BioGRID) [PMID 23084401]; MAP1LC3A (IntAct) [PMID 20562859]; MAP1LC3B (BioGRID) [PMID 33545068]; MAP4 (BioGRID) [PMID 35831314]; MAPT (IntAct) [PMID 35063084]; MARS1 (BioGRID) [PMID 35831314]; MAT2A (BioGRID) [PMID 35831314]; MATR3 (BioGRID) [PMID 29511296]; MCM2 (BioGRID) [PMID 25963833]; MCM5 (BioGRID) [PMID 25963833]; MCMBP (BioGRID) [PMID 35831314]; MCTS1 (BioGRID) [PMID 22863883]; MECOM (BioGRID) [PMID 30462309]; MED17 (DIP) [PMID 18562274]; MED27 (DIP) [PMID 18562274]; MEN1 (BioGRID) [PMID 35850772]; MEPCE (BioGRID) [PMID 29845934]; MMGT1 (BioGRID) [PMID 22939629]; MOV10 (BioGRID) [PMID 22658674]; MRPS18B (IntAct) [PMID 29021621]; MSH2 (BioGRID) [PMID 26344197]; MSN (BioGRID) [PMID 22863883].
DHX15 interacts with MTF1 (BioGRID) [PMID 28416769]; MTREX (BioGRID) [PMID 26344197]; MYC (IntAct/BioGRID) [PMID 17314511, 29467282, 35013218, 36424410]; MYCN (BioGRID) [PMID 35013218]; NAPA (IntAct) [PMID 28877994]; NAPG (IntAct) [PMID 28877994]; NCBP1 (IntAct) [PMID 32960270]; NCBP2 (IntAct) [PMID 32960270]; NCL (BioGRID) [PMID 27049334, 35831314]; NDN (IntAct/BioGRID) [PMID 32529326]; NDRG1 (BioGRID) [PMID 26344197]; NDUFAF4 (BioGRID) [PMID 22939629]; NEK4 (IntAct/BioGRID) [PMID 25798074]; NELFA (DIP) [PMID 18562274]; NELFB (DIP) [PMID 18562274]; NELFCD (DIP) [PMID 18562274]; NELFE (DIP) [PMID 18562274]; NEMF (BioGRID) [PMID 26344197]; NF2 (BioGRID) [PMID 26549023]; NFKB1 (BioGRID) [PMID 35831314]; NKAP (IntAct/BioGRID) [PMID 22365833]; NKRF (IntAct/BioGRID) [PMID 29021621, 32296183]; NLRP7 (BioGRID) [PMID 33838681]; NOC2L (BioGRID) [PMID 26344197]; NOL6 (BioGRID) [PMID 26344197].
DHX15 interacts with NOLC1 (BioGRID) [PMID 26344197]; NOP56 (BioGRID) [PMID 22939629, 26344197]; NOP58 (BioGRID) [PMID 22939629, 26344197]; NOTCH1 (IntAct/BioGRID) [PMID 23022380]; NPM1 (BioGRID) [PMID 23402259]; NR2C2 (BioGRID) [PMID 30463901]; NR4A1 (BioGRID) [PMID 33087562]; NRBP1 (BioGRID) [PMID 35831314]; NRG1 (HPRD) [PMID 12234937]; NSFL1C (BioGRID) [PMID 22863883]; NTRK1 (BioGRID) [PMID 25921289]; NUDCD1 (IntAct/BioGRID) [PMID 24304693, 25036637, 29021621]; NUDCD2 (BioGRID) [PMID 32665550]; NUPR1 (BioGRID) [PMID 32780723]; NXF1 (BioGRID) [PMID 22658674, 22939629]; OBSL1 (BioGRID) [PMID 24711643]; OTUB1 (BioGRID) [PMID 35831314]; OVOL2 (BioGRID) [PMID 35896951]; PABPC1 (BioGRID) [PMID 22863883, 22939629, 26344197, 35831314]; PABPC4 (BioGRID) [PMID 26344197, 35831314]; PAGE4 (BioGRID) [PMID 32698014]; PAPSS1 (BioGRID) [PMID 22863883]; PAXBP1 (IntAct) [PMID 24304693]; PCBP1 (BioGRID) [PMID 27684187]; PCDHA2 (BioGRID) [PMID 22939629].
DHX15 interacts with PCNA (BioGRID) [PMID 22863883]; PDCD7 (HPRD) [PMID 15146077]; PES1 (BioGRID) [PMID 26344197]; PEX3 (BioGRID) [PMID 22939629]; PFN2 (BioGRID) [PMID 22939629]; PHB1 (BioGRID) [PMID 27025967]; PHF5A (BioGRID/HPRD) [PMID 12234937, 35831314]; PHGDH (IntAct) [PMID 28877994]; PIH1D1 (BioGRID) [PMID 28515276]; PIN1 (BioGRID) [PMID 16055720]; PINK1 (BioGRID) [PMID 31300519]; PINX1 (IntAct/BioGRID) [PMID 21900206, 24823796]; PLEKHA4 (BioGRID) [PMID 31091453]; PLEKHA7 (IntAct) [PMID 28877994]; PML (BioGRID) [PMID 34795231]; POC5 (IntAct) [PMID 35709258]; POLR1D (BioGRID) [PMID 35271311]; POLR2A (DIP) [PMID 18562274]; POLR2B (DIP) [PMID 18562274]; POLR2C (IntAct/DIP/BioGRID) [PMID 18562274]; POLR2E (DIP) [PMID 18562274]; POLR2H (DIP) [PMID 18562274]; POLR2J (DIP) [PMID 18562274]; PPIE (BioGRID) [PMID 27684187]; PPP1CB (BioGRID) [PMID 22863883, 35831314].
DHX15 interacts with PPP1CC (BioGRID) [PMID 30344098]; PPP1R3B (IntAct) [PMID 29021621]; PPP2R1A (BioGRID) [PMID 35831314]; PRC1 (BioGRID) [PMID 31586073]; PREP (BioGRID) [PMID 35831314]; PRKAR1A (BioGRID) [PMID 35831314]; PRKN (BioGRID) [PMID 35256949, 35509820]; PRMT1 (BioGRID) [PMID 34728620]; PRMT5 (DIP) [PMID 18562274]; PRPF19 (IntAct/BioGRID) [PMID 24304693, 26344197]; PRPF4 (BioGRID) [PMID 26344197]; PRPF40A (BioGRID) [PMID 16055720]; PRPF8 (IntAct/BioGRID) [PMID 24304693, 26344197, 28515276, 35831314]; PSMA2 (BioGRID) [PMID 35831314]; PSMA4 (BioGRID) [PMID 35831314]; PSMA5 (BioGRID) [PMID 34831298]; PSMC1 (BioGRID) [PMID 35831314]; PSMD10 (BioGRID) [PMID 35831314]; PSMD11 (BioGRID) [PMID 35831314]; PSMD13 (BioGRID) [PMID 35831314]; PSMD14 (BioGRID) [PMID 30745168]; PSMD6 (BioGRID) [PMID 35831314]; PSME3 (BioGRID) [PMID 29934401]; PTEN (BioGRID) [PMID 31685992]; PTP4A2 (BioGRID) [PMID 36300783].
DHX15 interacts with PTPN1 (BioGRID) [PMID 35831314]; PUF60 (BioGRID) [PMID 35831314]; PUM3 (BioGRID) [PMID 26344197]; PUS7 (BioGRID) [PMID 26344197]; QARS1 (BioGRID) [PMID 35831314]; RAF1 (BioGRID) [PMID 36244648]; RALGAPB (IntAct) [PMID 24814574]; RALY (BioGRID) [PMID 35831314]; RAN (BioGRID) [PMID 35831314]; RANBP2 (BioGRID) [PMID 22939629, 35271311]; RARA (BioGRID) [PMID 23402259]; RARS1 (BioGRID) [PMID 35831314]; RBM10 (IntAct/BioGRID) [PMID 22365833, 29021621]; RBM15 (BioGRID) [PMID 26344197]; RBM15B (BioGRID) [PMID 26344197]; RBM17 (IntAct/BioGRID/HPRD) [PMID 12234937, 22365833, 25416956, 29021621, 32296183, 35271311 and 1 more]; RBM39 (BioGRID) [PMID 28302793, 35271311]; RBM45 (IntAct/BioGRID) [PMID 26979993]; RBM5 (IntAct/BioGRID) [PMID 22365833, 22569250, 24304693]; RBMX (BioGRID) [PMID 22939629]; RBX1 (BioGRID) [PMID 35831314]; RC3H1 (BioGRID) [PMID 30209976]; RC3H2 (BioGRID) [PMID 30209976]; RCC2 (BioGRID) [PMID 35831314]; RCHY1 (BioGRID) [PMID 34091597].
DHX15 interacts with RECQL4 (BioGRID) [PMID 29229926]; RECQL5 (DIP) [PMID 18562274]; RICTOR (BioGRID) [PMID 35973513]; RIGI (BioGRID) [PMID 32513696]; RIOK1 (BioGRID) [PMID 21081503]; RNF113A (BioGRID) [PMID 35819319]; RNF146 (IntAct) [PMID 21799911]; RNF168 (BioGRID) [PMID 27558965]; RNF169 (IntAct) [PMID 21252943]; RNF4 (BioGRID) [PMID 29180619]; RNF7 (BioGRID) [PMID 35831314]; RNU11 (BioGRID) [PMID 15146077]; RNU12 (BioGRID) [PMID 15146077]; RPA1 (BioGRID) [PMID 24332808]; RPA2 (BioGRID) [PMID 24332808]; RPA3 (BioGRID) [PMID 24332808]; RPF2 (BioGRID) [PMID 26344197]; RPL12 (BioGRID) [PMID 26344197]; RPL22 (BioGRID) [PMID 22939629]; RPL31 (BioGRID) [PMID 22939629]; RPL36 (BioGRID) [PMID 22939629]; RPN1 (IntAct) [PMID 28877994]; RPRD1B (IntAct) [PMID 28877994]; RPSA (IntAct) [PMID 28877994]; RRBP1 (IntAct) [PMID 28877994].
DHX15 interacts with RRM1 (BioGRID) [PMID 35831314]; RRP1B (IntAct) [PMID 20926688]; RSPRY1 (IntAct) [PMID 28877994]; RSU1 (BioGRID) [PMID 26344197]; RUFY1 (BioGRID) [PMID 36282215]; RUNX1 (BioGRID) [PMID 28533407]; RYBP (IntAct) [PMID 34316702]; S100A2 (BioGRID) [PMID 35831314]; S100A9 (BioGRID) [PMID 22939629]; SAFB (IntAct) [PMID 28877994]; SCARB2 (IntAct/BioGRID) [PMID 30833792]; SDC4 (IntAct) [PMID 28877994]; SEC13 (IntAct) [PMID 28877994]; SEC23A (IntAct) [PMID 28877994]; SEC23B (IntAct) [PMID 28877994]; SEC24C (IntAct) [PMID 28877994]; SEC31A (BioGRID) [PMID 26344197]; SEH1L (IntAct) [PMID 28877994]; SEMA7A (IntAct) [PMID 28877994]; SENP3 (BioGRID) [PMID 22939629, 26511642]; SEPHS1 (IntAct) [PMID 28877994]; SEPTIN2 (IntAct) [PMID 28877994]; SEPTIN7 (IntAct) [PMID 28877994]; SERPINH1 (IntAct) [PMID 28877994]; SET (IntAct) [PMID 28877994].
DHX15 interacts with SETD1A (IntAct) [PMID 28877994]; SF1 (IntAct) [PMID 26420826, 28877994]; SF3A1 (IntAct/BioGRID/HPRD) [PMID 12234937, 22939629, 24304693, 29021621, 35271311, 35831314]; SF3A2 (IntAct/BioGRID/HPRD) [PMID 12234937, 17332742, 24304693, 35831314]; SF3A3 (IntAct/BioGRID) [PMID 26344197, 29021621, 35831314]; SF3B1 (IntAct/BioGRID/HPRD) [PMID 12234937, 15146077, 24304693, 26344197, 29021621, 35271311 and 1 more]; SF3B2 (IntAct/BioGRID) [PMID 24304693, 29021621, 35831314]; SF3B3 (IntAct/BioGRID/HPRD) [PMID 12234937, 24304693, 26344197, 29021621, 35831314]; SF3B4 (IntAct/BioGRID/HPRD) [PMID 12234937, 24304693, 29021621, 35831314]; SF3B5 (IntAct/BioGRID/HPRD) [PMID 12234937, 29021621, 35831314]; SF3B6 (IntAct/BioGRID/HPRD) [PMID 12234937, 15146077, 22939629, 29021621, 35831314]; SFN (BioGRID) [PMID 17361185]; SFPQ (IntAct) [PMID 28877994]; SGF29 (IntAct) [PMID 28877994]; SGTA (IntAct) [PMID 28877994]; SH3GL1 (IntAct) [PMID 28877994]; SH3KBP1 (IntAct) [PMID 28877994]; SHKBP1 (IntAct) [PMID 28877994]; SIPA1L3 (IntAct) [PMID 28877994]; SIRT7 (BioGRID) [PMID 22586326]; SLBP (IntAct/BioGRID) [PMID 27203182, 28877994]; SLC25A3 (IntAct) [PMID 29021621]; SLC30A9 (BioGRID) [PMID 22939629]; SLFN11 (BioGRID) [PMID 33536335]; SMN1 (IntAct) [PMID 28877994].
DHX15 interacts with SMN2 (IntAct) [PMID 28877994]; SMNDC1 (BioGRID/HPRD) [PMID 12234937, 35831314]; SMTN (IntAct) [PMID 28877994]; SNAI1 (BioGRID) [PMID 29331416]; SNIP1 (BioGRID) [PMID 30404004]; SNRNP200 (BioGRID) [PMID 26344197]; SNRNP35 (HPRD) [PMID 15146077]; SNRNP70 (IntAct/BioGRID) [PMID 28877994, 29802200]; SNRPA (BioGRID) [PMID 35271311]; SNRPA1 (IntAct/BioGRID/HPRD) [PMID 12234937, 26344197, 29021621, 35831314]; SNRPB (BioGRID/HPRD) [PMID 12234937, 35271311, 35831314]; SNRPB2 (IntAct/BioGRID/HPRD) [PMID 12234937, 29021621, 35831314]; SNRPD1 (BioGRID/HPRD) [PMID 12234937, 15146077, 35831314]; SNRPD2 (BioGRID/HPRD) [PMID 12234937, 15146077, 22939629, 35831314]; SNRPD3 (BioGRID/HPRD) [PMID 12234937, 15146077, 35831314]; SNRPE (BioGRID/HPRD) [PMID 12234937, 15146077, 35831314]; SNRPF (BioGRID/HPRD) [PMID 15146077, 35271311]; SNRPG (HPRD) [PMID 12234937, 15146077]; SNW1 (IntAct/BioGRID) [PMID 20467437, 22939629, 28877994]; SNX9 (IntAct) [PMID 28877994]; SORBS1 (IntAct) [PMID 28877994]; SORBS2 (IntAct) [PMID 28877994]; SOX2 (BioGRID) [PMID 21280222]; SPINT1 (IntAct) [PMID 28877994]; SPOP (BioGRID) [PMID 28805822].
DHX15 interacts with SPTAN1 (IntAct) [PMID 28877994]; SPTBN1 (IntAct) [PMID 28877994]; SQSTM1 (IntAct) [PMID 28877994]; SRC (IntAct) [PMID 28877994]; SRPK1 (IntAct/BioGRID) [PMID 32707033, 35831314]; SRPK2 (IntAct/BioGRID) [PMID 23602568, 32707033]; SRPK3 (IntAct/BioGRID) [PMID 23602568]; SRRM1 (BioGRID) [PMID 26344197]; SRRM2 (IntAct/BioGRID) [PMID 22939629, 28877994]; SRRT (IntAct) [PMID 28877994]; SRSF1 (BioGRID/HPRD) [PMID 12234937, 22939629, 35831314]; SRSF10 (BioGRID) [PMID 22939629]; SRSF11 (BioGRID) [PMID 26344197]; SRSF3 (BioGRID) [PMID 22939629]; SRSF5 (BioGRID) [PMID 22939629]; SRSF7 (BioGRID) [PMID 22939629]; SSR1 (IntAct) [PMID 28877994]; STAU1 (BioGRID) [PMID 23125841, 36232890]; STIP1 (BioGRID) [PMID 33239621]; STOML2 (IntAct) [PMID 28877994]; STON2 (IntAct) [PMID 28877994]; SUGP1 (IntAct/BioGRID) [PMID 22365833, 26344197]; SUPT16H (BioGRID) [PMID 22939629]; SUPT5H (DIP) [PMID 18562274]; SUPT6H (DIP) [PMID 18562274].
DHX15 interacts with SYNCRIP (BioGRID) [PMID 22939629, 26344197]; TADA2A (BioGRID) [PMID 20508642]; TAF10 (BioGRID) [PMID 17643375]; TAF15 (BioGRID) [PMID 29884807, 35831314]; TARDBP (BioGRID) [PMID 35831314]; TCEA1 (DIP) [PMID 18562274]; TDRD3 (BioGRID) [PMID 26344197]; TFIP11 (IntAct/BioGRID) [PMID 24304693, 27798625, 29021621, 35831314]; TGOLN2 (BioGRID) [PMID 35696571]; TIPARP (BioGRID) [PMID 35439318]; TMEM126B (BioGRID) [PMID 22939629]; TMOD3 (BioGRID) [PMID 22863883]; TMPO (BioGRID) [PMID 28902428]; TNIP2 (BioGRID) [PMID 27609421]; TOPORS (BioGRID) [PMID 17803295]; TP53 (BioGRID) [PMID 32807901]; TRA2A (IntAct/BioGRID) [PMID 22365833]; TRAP1 (BioGRID/HPRD) [PMID 12234937, 35831314]; TRIM24 (BioGRID) [PMID 35803934]; TRIM25 (IntAct) [PMID 22810585]; TRIM28 (BioGRID) [PMID 32068487]; TRIM31 (BioGRID) [PMID 34650049]; TRIM67 (BioGRID) [PMID 36215168]; TRIP4 (BioGRID) [PMID 27684187]; TRMT112 (BioGRID) [PMID 26344197].
DHX15 interacts with TTC27 (BioGRID) [PMID 26344197]; TUFM (BioGRID) [PMID 35831314]; TXLNA (BioGRID) [PMID 26344197]; TXN (IntAct) [PMID 34237247]; TXNDC5 (BioGRID) [PMID 35831314]; U2AF2 (BioGRID) [PMID 26641092, 35831314]; U2SURP (BioGRID/HPRD) [PMID 12234937, 35271311, 35831314]; UBC (BioGRID) [PMID 23314748, 35263596]; UBE2A (BioGRID) [PMID 28031328]; UBE2O (BioGRID) [PMID 36273042]; UBE2Z (BioGRID) [PMID 35831314]; UBR5 (BioGRID) [PMID 31365120]; UFD1 (BioGRID) [PMID 26344197]; UFL1 (BioGRID) [PMID 32807901]; UNK (BioGRID) [PMID 25737280]; USP11 (BioGRID) [PMID 33567341]; USP14 (BioGRID) [PMID 30425250]; USP3 (BioGRID) [PMID 26344197]; USP37 (BioGRID) [PMID 26299517]; USP7 (BioGRID) [PMID 36243803]; VCAM1 (IntAct/BioGRID) [PMID 19738201, 22623428]; VCP (BioGRID) [PMID 35562734]; VIRMA (BioGRID) [PMID 29507755]; VRK3 (BioGRID) [PMID 28927264]; VTN (BioGRID) [PMID 22939629].
DHX15 interacts with WBP4 (IntAct/BioGRID) [PMID 16055720, 28838205]; WDR36 (BioGRID) [PMID 26344197]; WDR5 (BioGRID) [PMID 33022573]; WWOX (BioGRID) [PMID 24550385]; WWP2 (BioGRID) [PMID 31048545]; XAB2 (BioGRID) [PMID 26344197]; XRN2 (BioGRID) [PMID 29395067]; YAP1 (BioGRID) [PMID 27684187, 30472188]; YBX1 (BioGRID) [PMID 35831314]; YES1 (IntAct/BioGRID) [PMID 31980649]; YWHAB (IntAct/BioGRID/HPRD) [PMID 15324660]; YWHAG (IntAct/BioGRID/HPRD) [PMID 15324660]; ZBTB18 (IntAct) [PMID 35800763]; ZC3H18 (BioGRID) [PMID 29298432]; ZGPAT (IntAct/BioGRID) [PMID 19644445, 25416956, 26871637, 28514442, 28878014, 32296183]; ZNF746 (BioGRID) [PMID 25315684]; ZRANB1 (BioGRID) [PMID 35944360]; ZRSR2 (HPRD) [PMID 15146077]; ZYX (BioGRID) [PMID 26344197].
DHX15 is in a complex with ACIN1 (CORUM) [PMID 12226669]; ALYREF (CORUM) [PMID 12226669]; AQR (CORUM) [PMID 12226669]; BCAS2 (CORUM) [PMID 12226669]; BUD13 (CORUM) [PMID 12226669]; BUD31 (CORUM) [PMID 12226669]; CACTIN (CORUM) [PMID 12226669]; CD2BP2 (CORUM) [PMID 12226669]; CDC40 (CORUM) [PMID 12226669]; CDC5L (CORUM) [PMID 12226669]; CDK11B (CORUM) [PMID 11960984]; CDK12 (CORUM) [PMID 12226669]; CFAP20 (CORUM) [PMID 12226669]; CHERP (CORUM) [PMID 12234937]; CIRBP (CORUM) [PMID 12226669]; CPSF6 (CORUM) [PMID 12226669]; CRNKL1 (CORUM) [PMID 12226669]; CTNNBL1 (CORUM) [PMID 12226669]; CWC15 (CORUM) [PMID 12226669]; CWC22 (CORUM) [PMID 12226669]; DDX1 (CORUM) [PMID 15531877]; DDX17 (CORUM) [PMID 12226669, 15531877]; DDX23 (CORUM) [PMID 12226669]; DDX39B (CORUM) [PMID 12226669]; DDX3X (CORUM) [PMID 12226669, 15531877].
DHX15 is in a complex with DDX41 (CORUM) [PMID 12226669]; DDX46 (CORUM) [PMID 12226669, 12234937]; DDX5 (CORUM) [PMID 12226669, 15531877]; DGCR8 (CORUM) [PMID 15531877]; DHX16 (CORUM) [PMID 12226669]; DHX38 (CORUM) [PMID 12226669]; DHX8 (CORUM) [PMID 12226669]; DHX9 (CORUM) [PMID 12226669]; DNAJC8 (CORUM) [PMID 12226669, 12234937]; DROSHA (CORUM) [PMID 15531877]; EFTUD2 (CORUM) [PMID 12226669]; EIF4A3 (CORUM) [PMID 12226669]; ESS2 (CORUM) [PMID 12226669]; EWSR1 (CORUM) [PMID 15531877]; FUS (CORUM) [PMID 15531877]; GAS8 (CORUM) [PMID 11960984]; GCFC2 (CORUM) [PMID 24304693]; HMG20B (CORUM) [PMID 12234937]; HNRNPDL (CORUM) [PMID 15531877]; HNRNPH1 (CORUM) [PMID 15531877]; HNRNPM (CORUM) [PMID 15531877]; HNRNPU (CORUM) [PMID 15531877]; HNRNPUL1 (CORUM) [PMID 15531877]; HSPD1 (CORUM) [PMID 12234937]; HTATSF1 (CORUM) [PMID 12226669].
DHX15 is in a complex with IGF2BP3 (CORUM) [PMID 12226669]; IK (CORUM) [PMID 12226669]; ILF2 (CORUM) [PMID 15531877]; ILF3 (CORUM) [PMID 15531877]; ISY1 (CORUM) [PMID 12226669]; LSM2 (CORUM) [PMID 12226669]; LSM3 (CORUM) [PMID 12226669]; LSM4 (CORUM) [PMID 12226669]; LSM6 (CORUM) [PMID 12226669]; LSM7 (CORUM) [PMID 12226669]; LUC7L3 (CORUM) [PMID 12226669]; MAGOH (CORUM) [PMID 12226669]; MFAP1 (CORUM) [PMID 12226669]; MND1 (CORUM) [PMID 11960984]; MOV10 (CORUM) [PMID 12226669]; MTREX (CORUM) [PMID 12226669]; NCBP1 (CORUM) [PMID 12226669]; NCBP2 (CORUM) [PMID 12226669]; NUDT21 (CORUM) [PMID 12226669]; PABPC1 (CORUM) [PMID 12226669]; PAXBP1 (CORUM) [PMID 12226669]; PDCD7 (CORUM) [PMID 15146077]; PHF5A (CORUM) [PMID 12234937]; PIN4 (CORUM) [PMID 11960984]; PLRG1 (CORUM) [PMID 12226669].
DHX15 is in a complex with PPIE (CORUM) [PMID 12226669]; PPIH (CORUM) [PMID 12226669]; PPIL1 (CORUM) [PMID 12226669]; PPIL2 (CORUM) [PMID 12226669]; PPIL3 (CORUM) [PMID 12226669]; PPM1G (CORUM) [PMID 12226669]; PPWD1 (CORUM) [PMID 12226669]; PRP4K (CORUM) [PMID 12226669]; PRPF18 (CORUM) [PMID 12226669]; PRPF19 (CORUM) [PMID 12226669]; PRPF3 (CORUM) [PMID 12226669]; PRPF31 (CORUM) [PMID 12226669]; PRPF4 (CORUM) [PMID 12226669]; PRPF40A (CORUM) [PMID 12226669]; PRPF6 (CORUM) [PMID 12226669]; PRPF8 (CORUM) [PMID 12226669, 15146077]; PUF60 (CORUM) [PMID 12226669, 12234937]; RALY (CORUM) [PMID 15531877]; RBM15 (CORUM) [PMID 12226669]; RBM17 (CORUM) [PMID 12226669, 12234937]; RBM22 (CORUM) [PMID 12226669]; RBM25 (CORUM) [PMID 12226669]; RBM28 (CORUM) [PMID 11960984]; RBM39 (CORUM) [PMID 12226669]; RBM8A (CORUM) [PMID 12226669].
DHX15 is in a complex with RNPC3 (CORUM) [PMID 15146077]; RNPS1 (CORUM) [PMID 12226669]; RPL10 (CORUM) [PMID 11960984]; RPL10A (CORUM) [PMID 11960984]; RPS9 (CORUM) [PMID 11960984]; RSL1D1 (CORUM) [PMID 11960984]; SART1 (CORUM) [PMID 12226669]; SF1 (CORUM) [PMID 12226669]; SF3A1 (CORUM) [PMID 12226669, 12234937]; SF3A2 (CORUM) [PMID 12226669, 12234937]; SF3A3 (CORUM) [PMID 12226669, 12234937]; SF3B1 (CORUM) [PMID 12226669, 12234937, 15146077]; SF3B2 (CORUM) [PMID 12226669, 12234937, 15146077]; SF3B3 (CORUM) [PMID 12226669, 12234937, 15146077]; SF3B4 (CORUM) [PMID 12226669, 12234937, 15146077]; SF3B5 (CORUM) [PMID 12234937, 15146077]; SF3B6 (CORUM) [PMID 12226669, 12234937, 15146077]; SLU7 (CORUM) [PMID 12226669]; SMNDC1 (CORUM) [PMID 12226669, 12234937]; SMU1 (CORUM) [PMID 12226669]; SNRNP200 (CORUM) [PMID 12226669]; SNRNP25 (CORUM) [PMID 15146077]; SNRNP27 (CORUM) [PMID 12226669]; SNRNP35 (CORUM) [PMID 15146077]; SNRNP40 (CORUM) [PMID 12226669].
DHX15 is in a complex with SNRNP48 (CORUM) [PMID 15146077]; SNRNP70 (CORUM) [PMID 12226669]; SNRPA (CORUM) [PMID 12226669]; SNRPA1 (CORUM) [PMID 12226669, 12234937]; SNRPB (CORUM) [PMID 12226669, 12234937, 15146077]; SNRPB2 (CORUM) [PMID 12226669, 12234937]; SNRPC (CORUM) [PMID 12226669]; SNRPD1 (CORUM) [PMID 12226669, 12234937, 15146077]; SNRPD2 (CORUM) [PMID 12226669, 12234937, 15146077]; SNRPD3 (CORUM) [PMID 12226669, 12234937, 15146077]; SNRPE (CORUM) [PMID 12226669, 12234937, 15146077]; SNRPF (CORUM) [PMID 12226669, 12234937, 15146077]; SNRPG (CORUM) [PMID 12226669, 12234937, 15146077]; SNU13 (CORUM) [PMID 12226669]; SNW1 (CORUM) [PMID 12226669]; SPEN (CORUM) [PMID 12226669]; SRPK1 (CORUM) [PMID 15531877]; SRRM1 (CORUM) [PMID 12226669]; SRRM2 (CORUM) [PMID 12226669]; SRRT (CORUM) [PMID 12226669]; SRSF1 (CORUM) [PMID 12226669, 12234937]; SRSF11 (CORUM) [PMID 12226669]; SRSF2 (CORUM) [PMID 12226669]; SRSF3 (CORUM) [PMID 12226669]; SRSF4 (CORUM) [PMID 12226669].
DHX15 is in a complex with SRSF5 (CORUM) [PMID 12226669]; SRSF6 (CORUM) [PMID 12226669]; SRSF7 (CORUM) [PMID 12226669]; SRSF9 (CORUM) [PMID 12226669]; SYF2 (CORUM) [PMID 12226669]; TAF15 (CORUM) [PMID 15531877]; TARDBP (CORUM) [PMID 15531877]; TCERG1 (CORUM) [PMID 12226669]; TFIP11 (CORUM) [PMID 12226669, 24304693]; THOC1 (CORUM) [PMID 12226669]; THOC2 (CORUM) [PMID 12226669]; THOC3 (CORUM) [PMID 12226669]; THOC5 (CORUM) [PMID 12226669]; THOC6 (CORUM) [PMID 12226669]; THOC7 (CORUM) [PMID 12226669]; TPX2 (CORUM) [PMID 11960984]; TRA2B (CORUM) [PMID 12226669]; TRAP1 (CORUM) [PMID 12234937]; TRIR (CORUM) [PMID 12226669]; TUBA1B (CORUM) [PMID 11960984]; TXNL4A (CORUM) [PMID 12226669]; U2AF1 (CORUM) [PMID 12226669, 12234937]; U2AF2 (CORUM) [PMID 12226669, 12234937]; U2SURP (CORUM) [PMID 12226669, 12234937]; USP39 (CORUM) [PMID 12226669].
DHX15 is in a complex with VIRMA (CORUM) [PMID 12226669]; WBP11 (CORUM) [PMID 12226669]; WTAP (CORUM) [PMID 12226669]; XAB2 (CORUM) [PMID 12226669]; YBX1 (CORUM) [PMID 15146077]; ZCRB1 (CORUM) [PMID 15146077]; ZMAT5 (CORUM) [PMID 15146077]; ZNF207 (CORUM) [PMID 12226669]; ZRSR2 (CORUM) [PMID 15146077].